positive regulation of deoxyribonuclease activity (GO:0032077)
Mus musculus, miEAA, GO Annotations indirect mature

microRNAs (1):
- mmu-miR-376a-3p
